# procentriole

Organism: Rattus norvegicus
Source: Gene Ontology annotations
Aspect: cellular component
Evidence codes: IEA electronic annotation; ISO sequence orthology

A cellular structure that is the site of a developing centriole, which will become a microtubule organizing center. During the canonical pathway of centriole duplication that occurs during the cell division cycle, procentrioles grow at the proximal ends of both mother and daughter centrioles. In the newly divided cells, the original mother and daughter centrioles become mother centrioles while the procentrioles become the new daughter centrioles. Procentrioles can also arise from de novo pathways that occur in multiciliated cells. In ciliated epithelial cells, numerous procentrioles arise form electron dense material referred to as fibrous granules and deuterosomes. The pathway of procentriole formation in multiciliated protists appears to be similar to that in mammalian multiciliated epithelium. In sperm of primitive land plants, multiple procentrioles are formed from a blepharoplast giving rise to multicilated sperm cells.

Genes annotated directly (2):
- Cep192 (centrosomal protein 192): located in, IEA; ISO
- Plk4 (polo-like kinase 4): located in, ISO

Identifier: GO:0120098
Parent terms: is a cellular anatomical structure; part of cytoplasm
